Set: regulation of chromosome condensation
Species: Homo sapiens
Database: Harmonizome dataset GO Biological Process Annotations 2023
Description: Any process that modulates the rate, frequency, or extent of chromosome condensation, the progressive compaction of dispersed interphase chromatin into threadlike chromosomes prior to mitotic or meiotic nuclear division, or during apoptosis, in eukaryotic cells. (Gene Ontology, GO_0060623)
Link: http://amigo.geneontology.org/amigo/term/GO_0060623
Set type: biological process
Association: gene-biological process associations from curated gene annotations
Measurement: association by literature curation

Genes (8):
- NCAPD2 (non-SMC condensin I complex subunit D2)
- NCAPH (non-SMC condensin I complex subunit H)
- NCAPD3 (non-SMC condensin II complex subunit D3)
- SMC4 (structural maintenance of chromosomes 4)
- NCAPH2 (non-SMC condensin II complex subunit H2)
- NCAPG (non-SMC condensin I complex subunit G)
- SMC2 (structural maintenance of chromosomes 2)
- NCAPG2 (non-SMC condensin II complex subunit G2)
